# Small Cell Carcinoma Of Lung

Organism: Homo sapiens
Source: Harmonizome dataset DisGeNET Gene-Disease Associations
Set type: disease
Association: gene-disease associations curated from genetic association studies
Measurement: genetic association by data aggregation from genome-wide association and other genetic association studies

Genes (891):
ERCC1, S100A16, SHH, AFP, DLL4, ME1, MCL1, CGB8, HDAC4, APEH, NTRK1, IL15, CEACAM3, VHL, GFI1, POU3F3, MACF1, CGA, KAT6B, MKS1, CSF3, IGFBP5, MAGEA3, ABCB1, TAP1,
TGM1, RBL2, HSPA4, CCNE2, RAF1, MYC, PDCD1LG2, PSMD7, IL18R1, PROM1, TMPRSS13, ZMYND10, SNAP25, EGFR, NR3C1, KLHL1, TMED7, MTRR, CHEK2, MMP14, SFTPA1, DMBT1, ZDBF2, CEACAM5, HSPA1A,
TSPAN33, CCL2, FOLH1, TRIB2, GDNF, CXCR5, ALB, NUDT6, CD248, IFNA13, TGM2, AURKA, FIGNL1, LMNA, CDK2AP2, CASP3, EPHB2, SETDB1, PTGS2, IGF1R, UBA2, TICAM2, DNMT1, CAMKMT, NTS,
POU5F1, CTAG1B, BAX, TAFAZZIN, ACY1, TMA16, ALDH1A1, CIC, MTOR, SST, SAT1, CALM1, EML4, MCC, PIK3CB, YAP1, KHSRP, GLRA1, PPFIA4, TOP1, CNNM1, POU3F2, XCL1, STAT3, XRCC5,
GALR2, AGER, GPRC5C, SERPINE1, NRP1, PPIA, IL2RA, NF1, AVP, MT-CO2, KRT18, LYRM9, SFTPC, SRPX, BECN1, CENPF, CCND2, GABPA, ABCC2, TSPAN12, ROS1, CTAG1A, FLII, DIP2C, OTUD5,
CD274, ASH1L, TWIST1, MRC1, GFI1B, CALR, KCNJ2, ALK, CSF1R, MPO, IL4, HRAS, GRP, AKR1B1, TGFB1, CALM3, SYP, CHGA, CTNNB1, DAD1, CHRNB4, SF3B6, GLS, MBD2, CXCR2,
KLK3, HDC, GADL1, MSR1, MAPK8, GRIK3, NFATC2, COL22A1, POU4F2, SLC14A2, MAP2K7, POMC, NUTM1, FGFR1, ZIC2, CFLAR, POLD4, FPR1, EIF4EBP1, WLS, SDHC, RBPJ, MGA, CNTNAP2, ANXA2,
PRKAB1, FGF1, PIK3IP1, TNF, PLSCR4, PRIMA1, UGT1A1, MMP2, SMUG1, NFIB, OXTR, BIRC3, UCHL1, RBP2, MCM2, SLC3A2, EBI3, NPTXR, MAGEA2, NUDT1, NDRG1, BLACAT1, EPAS1, SOX3, RPL17,
FLT1, TUBA4B, KRT19, STK31, SLC16A4, LAMB3, BMP7, POMK, CSF2, TNFRSF9, HYAL2, MST1R, RNASE3, ADAMTSL1, TRIM46, IGFBP1, ADAM12, PTHLH, APC, LOC102724023, ANXA1, ABCC11, SCGB3A1, SFTPD, SLC16A1,
CACNA1A, STMN1, CCKBR, THBD, PIK3CD, F3, NMB, MXI1, NES, NOTCH2, UVRAG, DDIT3, ANGPT2, PAX8, MDM2, SOX4, BCL2L2, CPE, REN, RLF, GRPR, SETD2, TAPBP, TAC1, EP300,
DAXX, PTH, RPL17-C18orf32, MT-CO1, PLAUR, MMP9, ARG1, TIMP3, CAPN1, MAPK14, SLC44A4, TNFSF10, PRKCB, TGFBR1, TBX5, TXN, VIP, CASP8, CABIN1, SLCO4A1, SFTA2, KCNH4, MEST, MDM4, RTN4R,
TAF1L, INSM1, IL2, ELAVL2, NEUROD4, HBEGF, WEE1, FSTL1, B3GAT1, EPB41L3, NOLC1, MICA, BCL2L2-PABPN1, MUC16, HDLBP, AJUBA, SPP1, HBE1, SET, ATP7A, STC1, ELK3, CCK, AKT1, SKP2,
MYCN, PCBP4, PTGS1, STING1, PAK6, MTHFD1, KMT2D, COMMD3-BMI1, FASLG, EGR4, VEGFC, MUC1, KDM5A, PTN, TUG1, GABBR1, RUNX3, NOTCH3, NQO1, GLCE, ELAC2, TPM3, CFH, GPRC5A, SMARCA2,
BRCA2, PAEP, RB1, EBNA1BP2, COL11A2, NAPRT, AZIN2, DCLRE1A, EPCAM, RBBP8, ABCA2, BCL2, EZH1, FLOT2, RASSF1, MIB1, AR, LIN28A, MTR, ID2, CHST3, MYCL, SMARCA4, IFNA1, CA9,
MZB1, KRT8, PRKAA2, CYP2A6, SLC6A2, TMPRSS2, ACTN4, BRCA1, ZNRD2, SMARCA1, SUB1, HSP90AA1, TGFB3, CGB3, ZEB2, SLIT2, EIF4E, CDK2, CALCR, SPECC1, GHRH, USP32, ASS1, BIRC5, CHPT1,
PSMB9, CXCR1, GPM6A, CKAP4, KRIT1, CDKN2B, SEZ6L, ERVW-1, AKR1C1, RCAN1, FMOD, GAGE1, LMO1, YBX1, RTN1, POU4F3, NEUROD1, IL9, NCAM1, NLRP3, HGF, GPRC5D, SOX2, RIPK3, AHR,
UTS2R, ARHGEF2, ITGB1, CALCA, RBM5, SCG5, RASGRF2, PIEZO1, NAPSA, MTHFR, MAPK1, NOTCH1, AVPR1A, DCTN6, TJP1, L1CAM, SATB2, TBK1, RAC1, BCOR, PVR, SRY, CDH5, IL23R, SLCO6A1,
CCND1, HLA-DOA, TGFB2, MPRIP, VTCN1, KIT, CNTN1, SCGB1A1, GLI1, FOXP3, HPGDS, GSTT1, LPL, KDR, SERPINB2, IGF1, EWSR1, SOX21, PIGR, DNMT3B, MED12, SKA2, TTF1, PTPN11, NPPA,
NKX2-1, RIMS2, AIM2, RASA1, BAD, ITGB2, SOX1, RICTOR, TTBK2, SCNN1A, HYAL1, ABCE1, USF2, ADA, CD24, DHODH, MSLN, DICER1, CYP3A4, ATOH1, APOC3, CDK4, LAMC2, ABCC1, CD14,
ZEB1, VEGFD, CDKN1B, EREG, TAP2, PCNA, NOCT, CHRNA4, SSTR1, BMI1, PLPP5, PRKAA1, PNN, MGMT, PLK1, FBXW11, NMBR, HMGB3, ANPEP, CRP, AVPR1B, CDC6, NRAS, RET, HES1,
RHOH, FHIT, PRKCD, THSD7A, RARB, TFPI2, CD99, PAX6, RUNX1T1, CDKN2A, TNFRSF12A, BAG3, RTN4, RGS6, FGFR3, CYP1A1, DACH1, CDC25A, SERPINA5, EPHA3, RABEPK, TBC1D9, CRYZ, PGF, LRP1,
COTL1, BCL2L1, DPYSL5, CST3, FER, PLEKHM2, TGFBR2, RALGAPB, PTK2B, ARMH1, CTLA4, FN1, TOP2B, OTC, DDC, CDKN1C, PIK3CG, PUM3, MSH3, CDX2, SMARCC1, CEACAM7, RALBP1, SSTR5, IL33,
DDR2, ELAVL3, KRT20, CADM1, HSPA1B, E2F1, SCG3, PCSK1N, PIP, CORIN, TRPA1, MST1, MARCKSL1, ASXL3, TYMP, CBR1, PPP1R1B, CBX4, ISG20, IGFBP2, ABCC5, BMX, PDPN, S100A9, CXCL12,
LILRB1, IL6, PDCD1, HOXA1, TRAP, RPSA, HYAL3, CKB, BCL2L11, PMAIP1, CUL5, CXADR, PIK3C2B, PLAU, TSG101, PON1, RAD51C, SCGN, MAD1L1, S100B, CDYL, AURKB, SRSF5, OPN3, MCAM,
TMEM132D, ELAVL4, HLA-B, POU2F3, EPHA7, FOXO3, ENO2, ERG, NNAT, CHI3L1, DIABLO, PTPRZ1, WWTR1, IPO9, KMT2A, HTATIP2, BCL10, CRX, SCARB1, LAMTOR2, BLM, MAX, FGF13, ZIC1, KIF21A,
DMPK, SFRP1, MET, SPTA1, SYK, TIMELESS, CDK7, PCSK1, RAB3GAP1, SYNM, NGF, PRKDC, CHEK1, DHDDS, DERL2, PKM, MAGED4, GLB1, ADCY1, CLPTM1L, RPP14, EGF, ZIC4, CGB5, ERBB2,
SPN, NTRK2, PFKFB4, SRC, CSF1, COL4A2, PENK, PARP1, VPS13B, PTPRD, RAD51, MSMB, TRPC7, AKT2, PYCARD, MAML3, VEGFA, CAST, SNCA, ADGRB3, ROBO1, CHD4, ZFYVE9, H2AZ1, CNTN2,
CYP2E1, CMIP, SLC12A9, PROX1, GRM8, REST, PDYN, ADAD2, SOX11, SLC5A4, LMLN, CPB2, HLA-A, ABCG2, PAX3, ETV4, TP63, FLOT1, KL, BMP6, XRCC6, LGALS3, PDGFRA, BRSK2, DHX9,
FLI1, DKK1, MAPK9, TNFSF15, ADCYAP1, CHRNA5, KRAS, GKN1, MAPK3, B2M, NPTX1, CDH1, FOXL2, BCLAF1, MAGED4B, CD9, LIN28B, PTPRA, TTN, PIK3R1, OBP2A, KDM1A, PTEN, EPHB1, STS,
ABCA4, RBM10, MVP, GSTP1, NLK, APOA1, SEMA3B, SLC22A3, NAMPT, CALM2, JAK2, PAX5, MYB, ASCL1, NR4A3, SSTR2, SEMA3F, SIRT3, CYP3A5, RASSF8, PPP3CA, CDH2, WWOX, CREB1, APP,
DYNLRB1, MKI67, PHGDH, FOXM1, GAL, DLL3, SRRM4, EZH2, RPE65, TNFRSF10B, ADGRV1, MLH1, PRMT1, CIZ1, MYO18B, TMED7-TICAM2, RRM1, IFI27, IFNG, SPATA2, OTUD4, HDAC6, WNT1, VIM, GSTM1,
PIK3CA, CCT2, H2AX, TYMS, IL27, SLC4A9, CXCR4, PSMB8, EPHB3, MAGEA1, MSTN, NFE2L2, CYP2D6, SLC6A8, STK33, CXCL8, PXN, TCEAL9, RCVRN, TBX3, PRKCA, PTH2, BDNF, XIAP, TOP2A,
FGF2, FEN1, BRAF, CD276, THRB, FDXR, PSMD9, ICAM1, MELK, TAOK3, CIB1, SLCO5A1, IL17D, UBE2N, NR1H2, ABCC3, POU3F4, RAB38, EPHA2, ATR, GATD3, KIF22, AXL, KLK8, TACSTD2,
UGT1A10, TERT, MS4A1, LANCL1, PLG, GCLM, MEN1, CRACD, IL37, SAA2, SLC16A3, BTN3A1, SAA1, MTHFS, SYCE1L, GAST, CREBBP, ATAD2, TP73, IDH1, TRDMT1, THY1, CA1, ATP1A2, NSD3,
SLC9A1, ATM, SLFN11, CASP10, TLE1, MAGEA2B, MYDGF, CDKN1A, FYN, RIC1, CAV1, A2ML1, SOAT1, CRH, BSG, SEC14L2, CD74, ABCC4, C1QL1, IGFBP3, HIF1A, LAPTM4B, MAD2L1, ACE, CD44,
THRA, PSG2, NGFR, SNAI1, SFTPA2, VIL1, ADM, RGCC, DNER, MSH2, ACHE, TP53, CASP7, HPR, ING5, SOCS3

Link: https://www.disgenet.org/browser/0/1/0/C0149925
